# carboxypeptidase activity

Organism: Homo sapiens
Source: Harmonizome dataset GO Molecular Function Annotations 2015
Set type: molecular function

Catalysis of the hydrolysis of the terminal or penultimate peptide bond at the C-terminal end of a peptide or polypeptide. (Gene Ontology, GO_0004180)

Genes (38):
ACE, ACE2, AEBP1, AGBL1, AGBL2, AGBL3, AGBL4, AGBL5, AGTPBP1, BLMH, CNDP1, CNDP2, CPA1, CPA2, CPA3, CPA4, CPA5, CPA6, CPB1, CPB2, CPD, CPE, CPM, CPN1, CPO,
CPQ, CPVL, CPXM1, CPXM2, CPZ, CTSA, CTSV, FOLH1, NAALAD2, NAALADL1, PEPD, PRCP, SCPEP1

Link: http://amigo.geneontology.org/amigo/term/GO:0004180
